V1L
Caenorhabditis elegans, WormBase anatomy annotations

Seam hypodermal cell, postembryonic blast cell

Identifier: WBbt:0004905
Parent terms: is a seam cell; is a V cell

Genes expressed here (23):
- cam-1 (Tyrosine-protein kinase receptor cam-1): WBPaper00003653
- cdh-3 (Cadherin-3): WBPaper00002636
- ceh-13 (Homeobox protein ceh-13): WBPaper00003508
- ceh-16 (Homeobox protein engrailed-like ceh-16): WBPaper00040986; WBPaper00024903
- ceh-20 (Homeobox protein ceh-20): WBPaper00025016
- cki-1 (Cyclin-dependent kinase inhibitor 1): WBPaper00003201
- cye-1 (G1/S-specific cyclin-E): WBPaper00005708
- daf-3 (Smad protein daf-3): WBPaper00002915
- dpy-19 (C-mannosyltransferase dpy-19): WBPaper00004437
- egl-18 (Putative transcription factor egl-18): WBPaper00042342
- glp-1 (glp-1/Notch intracellular domain): WBPaper00040986
- hbl-1 (C2H2-type domain-containing protein;Hunchback-like protein): WBPaper00003392
- lin-14 (Protein lin-14): WBPaper00001137; WBPaper00001468
- lin-22 (Helix-loop-helix protein lin-22): WBPaper00053295
- mab-5 (Homeobox protein mab-5): uncertain, WBPaper00001639
- myrf-2 (Myelin regulatory factor homolog 2, N-terminal): WBPaper00040986
- nhr-168 (Nuclear Hormone Receptor family): WBPaper00005281
- nhr-25 (Nuclear hormone receptor family member nhr-25): WBPaper00004124
- peb-1 (FLYWCH-type zinc finger-containing protein peb-1): WBPaper00024643
- plx-1 (Sema domain-containing protein): WBPaper00005257
- rbm-26 (C3H1-type domain-containing protein;RRM domain-containing protein): WBPaper00040986
- rnt-1 (Runt-related transcription factor rnt-1): WBPaper00026868
- scc-1 (Sister chromatid cohesion protein 1): WBPaper00005937
